Transcription factor: HOXA13 (homeobox A13)
Species: Homo sapiens
Database: ChEA3, Enrichr query co-occurrence library
Content: the 300 genes that most often appear with the factor in gene lists submitted for enrichment analysis

Co-occurring genes (296):
HOXA11, HOXA10, HOXA9, FOS, HOXA5, HOXD10, HOXA7, BHLHE40, PITX1, EVX1, HOXA3, AURKB, FOXD1, HOXD11, OSER1, HOXA11-AS, HOXD13, MAFB, NR2F2, HOXB13, PITX2, SOX4, FOXA1, LHX2, FOXC1,
MECOM, GDF15, HOXB9, EGR1, TBX3, HOXA1, HOXC10, VSIG2, HOXB6, HOXA4, EFNA2, MEIS1, HOXD8, COL1A1, ZIC2, HOXC6, PPARG, DKK1, LEF1, SIX1, NR4A2, IRX3, HOXA2, EGR2, HOXB3,
SHOX2, MNX1, OSR2, COL2A1, NCOA3, NFIA, HOXA6, MSX1, NR2F1, TFAP2A, HOOK2, BMP4, GATA6, PTP4A3, SOX9, NR5A2, GATA3, DLX1, FOSL2, FOXQ1, CEBPA, HOXB7, FOXO1, PRDM1, ADM,
DDIT4, PXDN, TBX2, CDX2, TWIST1, MSX2, TINAGL1, HMGA2, IGFBP3, ID1, FOXF2, HOXD9, KLF4, CXCL10, GATA2, EN1, CPA4, CCL2, HOXB8, FGFR3, DLEC1, NPRL3, HOXC8, HOXC13, CYP1B1,
EBF1, CDKN2C, FGFR1, HAND2, EEF1A2, GFI1, EOMES, FOXF1, CXCR4, MEIS2, LRIG1, JUN, IGF2, SMAD3, HOXB5, JUNB, NOTCH1, ATF3, DLX2, GATA4, ID3, TBX18, NRN1, MAF, MELTF,
IGFBP5, LMX1B, PAX6, TGFBI, FANCA, HHAT, HEY1, CCND2, HOXC11, ONECUT2, THBS1, IRF8, WNT5A, SOX2, MYB, PLPPR3, PRRX1, ALX4, TNC, BCL11A, HOXC4, NFIL3, EGFR, P4HA2, POU4F1,
MYC, HOXC9, COL5A1, PDGFRA, BARX1, SIM2, RUNX2, DDR2, PLAU, HHEX, SATB2, CCN2, GBX2, CDKN2A, H19, PCDHB16, RUNX1, TBX15, CDKN1C, TBX4, NPPC, LHX9, NPNT, OTX1, TXNIP,
CCN1, BACH2, FGFR2, CXCL14, SIX2, EN2, CXXC1, CADPS2, TIMP3, PBX1, WT1, NOG, LPAR1, ZFHX3, EGR3, MRTFA, EBF3, BCL6, CRLF1, MEF2C, TBX1, GADD45B, HLX, PDK4, MLF2,
DLX3, GAD1, RRM2, VDR, FOSL1, ALDH1A2, IGFBP2, MMP9, ICAM1, MME, CELSR1, GATD3, FOXP2, TENT5A, FN1, NFIB, HOOK1, TCF21, TNS3, PAEP, CDKN1A, COL3A1, SOX6, SP8, LOX,
LOXL2, NR4A3, TGFBR3, ADAM12, EGLN3, SLC7A11, ISL1, IRX5, PGF, GSC, VCAN, BTG2, DUSP4, FOXD3, PAX9, EBF2, GPRC5A, DPP4, NFIX, ADGRA2, NDRG1, PTGS2, CCND1, IGF2BP1, FBN2,
EMX2, TFAP2C, CACNA1A, PMEPA1, CAV1, HPGD, ZBTB16, LGALSL, PRXL2A, ALDH1A3, PAX3, SAMD5, ETV4, COL15A1, POU3F2, ERRFI1, POLR1G, BIRC3, UNC5B, ARID5B, ZIC5, RUNX3, FZD9, MITF, SMAD6,
PPP1R1B, SYNPO, NR4A1, COL1A2, FOXC2, BCL3, LIMCH1, WNT11, CDH11, ARID3A, PROX1, FBN1, ATOH8, SEMA3C, SGK1, HOXB2, SNAI2, KIF11, PXMP2, KCTD12, SMIM29
